Organism: Mus musculus
Source: miEAA, GO Annotations indirect mature

microRNAs (8):
- mmu-miR-181a-5p
- mmu-miR-185-5p
- mmu-miR-19b-3p
- mmu-miR-3473a
- mmu-miR-34b-5p
- mmu-miR-5123
- mmu-miR-882
- mmu-miR-9-5p

microRNA set: behavioral response to acetic acid induced pain (GO:0061367)
